Organism: Homo sapiens
Source: ChEA3 tissue library, muscle
Content: genes co-expressed with the factor in samples of this tissue

Co-expressed genes (300):
SCEL, KRT15, KRT4, KRT1, KRT13, KRT5, EDAR, KRT10, GRHL3, IVL, KRTDAP, TRIM29, SACK1C, HS3ST6, EVPL, TFAP2B, CCL19, MPPED1, BCL11B, MUC15, DCT, LYPD3, S100A14, IGFL1, WIF1,
DSG1, A2ML1, NKD1, PGLYRP4, CTD-2105E13.6, SPRR3, LGALS7B, DUOXA1, VWA2, SOX21, MPO, TMEM132C, DSC1, COL17A1, CAPNS2, ASCL4, ELF5, CERS3, PRG3, PTCH1, SOSTDC1, ZNF750, WNT7B, TIMD4, NECTIN4,
CCL21, UPK1B, AC104389.2, DSC3, AADACL2, FBN3, LAMB4, LEF1, FAT2, GJB6, CXCL13, KRT78, GRHL2, GREP1, KRT77, GATA3, SERPINB5, LRRC55, FHDC1, ARSF, APCDD1, C1orf116, CABS1, NYNRIN, MUC16,
RHOV, AMBN, DSG3, PGLYRP3, LIPK, ESRP1, FDCSP, COL27A1, TACSTD2, ALDH3B2, ZP4, CXCL14, MSLN, FNDC1, RP11-459D22.1, VGLL1, VPREB1, TMEM26, ZNF334, OLFM3, TFAP2C, RAB25, PTPRZ1, EMILIN3, WNT3,
RBBP8NL, TIA1, WFDC5, CDH1, CLCA2, BCL11A, PLCH2, CAPZA3, STAB2, KREMEN2, SLCO2A1, WNT6, IL17RE, TRPM1, EPX, EDARADD, NTS, PCSK9, NPS, SEMA6A, IGLL1, KRT17, IRF6, LINC02914, ROBO2,
GRIA2, SOX10, RP11-119J18.1, NRXN1, PRTN3, GLI3, SEMA3D, OGN, ERHP1, GJB5, SFN, ZNF711, PLP1, SLITRK6, GRP, EFS, ARHGEF19, SEPTIN12, CACNG4, ADAM22, SPTBN2, SNCAIP, IL9, RIMKLB, SPTSSB,
MMRN1, TFAP2A, EPS8L1, COL6A6, SLITRK1, TP53AIP1, MADCAM1, BHMT, TCF7L1, ARGLU1, KRT14, FGFR3, DNM1, GRHL1, COL21A1, RP11-231C14.4, PLAGL1, PLEKHG4B, GRIA4, GLI2, WNT10A, OLIG3, LUC7L3, CRYAA, BOC,
EPHB2, ZNF618, ZBED3, ABCA12, SEMA3F, NLGN4X, CDC42BPG, HIF3A, FNBP1L, EFNA5, LMX1B, CBLC, NECTIN1, COL3A1, TCF12, ROBO1, COL7A1, ATP13A4, SHISA6, CDON, ESRP2, PRDM11, ST14, FGF20, AUTS2,
CNTNAP4, CLC, TRERF1, COL20A1, AC240274.1, DRC11, VANGL2, LGALS7, ADGRL1, PSIP1, CLDN8, DSP, IL36RN, KRT12, MARCKS, RBM25, CCDC14, GPC3, SLC35E2B, CRYBG2, ZNF84, ZNF704, BTNL2, SMARCA1, OR7E62P,
CYP2W1, NTNG1, ZNF135, HUNK, PBX2, SPP1, STK26, NHSL3, C1QTNF2, ZKSCAN1, MAL2, MTCL2, SLITRK2, TCF7L2, C3orf36, AXIN2, OVOL2, ACIN1, ZNF83, KB-1090H4.2, PLEKHG2, USH1G, RP11-195E2.1, NOTCH1, COL1A1,
CNTN4, IL11RA, KCTD12, KB-1269D1.8, KDF1, NLGN3, MEX3A, POU2F3, PRRC2B, DLGAP3, SFRP2, ARHGAP28, CAPN6, PGAP1, TSPAN11, BCL9, SULT1E1, ARHGAP32, WSB1, WNT2B, KRT3, CASR, ARHGEF5, FAM166AP3, IL17RD,
CD34, FZD10, SOX4, IL22RA1, MAP3K1, EDNRA, MSL1, ARHGEF34P, ISM1, EFNB2, PCGF3, COL24A1, CSRNP3, TYRP1, GPR173, DTX4, PEG10, ASPN, MS4A3, SEMA3E, NISCH, CHRNA4, NRK, TTC3, DCHS2

Transcription factor: FOXN1 (forkhead box N1)
